# Skin resident T cell, Skin

Organism: Homo sapiens
Source: CellMarker 2.0
Tissue: Skin
Condition: normal

Marker genes (1):
- CD69 (CD69 molecule): experiment (PMID 34650562)

Papers: IL-17 + Mast Cell/T Helper Cell Axis in the Early Stages of Acne. Frontiers in immunology 2021 (PMID 34650562)
